Gene set: LIOTHYRONINE SODIUM
Species: Homo sapiens
Database: Harmonizome dataset DGIdb Drug Targets 2026
Link: https://dgidb.org/results?searchType=drug&searchTerms=LIOTHYRONINE SODIUM
Set type: drug
Association: protein-drug associations by data aggregation and curation
Measurement: association by data aggregation

Genes (9):
THRA, BLM, THRB, POLB, HPGD, BAZ2B, ALDH1A1, GMNN, NFE2L2
